Organism: Rattus norvegicus
Source: Alliance of Genome Resources disease annotations
Evidence codes: IEA electronic annotation

Associated genes (1):
- C1galt1 (core 1 synthase, glycoprotein-N-acetylgalactosamine 3-beta-galactosyltransferase, 1): implicated via orthology, IEA based on C1GalTA (Dme)

Further genes annotated to more specific terms (36):
- Tslp (thymic stromal lymphopoietin)
- Fcar (Fc alpha receptor)
- Il18 (interleukin 18)
- Ccr5 (C-C motif chemokine receptor 5)
- Il1a (interleukin 1 alpha)
- Fcgr2b (Fc gamma receptor 2B)
- Ccr3 (C-C motif chemokine receptor 3)
- Igf1 (insulin-like growth factor 1)
- Fcgr2al1 (Fc gamma receptor 2A like 1)
- Thbd (thrombomodulin)
- RT1-Db2 (RT1 class II, locus Db2)
- Fcgr2a (Fc gamma receptor 2A)
- Itgb3 (integrin subunit beta 3)
- Il4 (interleukin 4)
- Tgfb1 (transforming growth factor, beta 1)
- Dnmt3b (DNA methyltransferase 3 beta)
- Fas (Fas cell surface death receptor)
- Cd36 (CD36 molecule)
- Il10 (interleukin 10)
- Vtn (vitronectin)
- Ctla4 (cytotoxic T-lymphocyte-associated protein 4)
- Il2 (interleukin 2)
- Mir409 (microRNA 409)
- Dnmt3a (DNA methyltransferase 3 alpha)
- Cd40 (CD40 molecule)
- RT1-Db1 (RT1 class II, locus Db1)
- Alb (albumin)
- RT1-Bb (RT1 class II, locus Bb)
- Mir130a (microRNA 130a)
- Cd40lg (CD40 ligand)
- RT1-B (RT1 class II, locus B)
- Il1rn (interleukin 1 receptor antagonist)
- Cd86 (CD86 molecule)
- Plat (plasminogen activator, tissue type)
- Fcgr3a (Fc gamma receptor 3A)
- Ptpn22 (protein tyrosine phosphatase, non-receptor type 22)

Disease: autoimmune disease of blood
An autoimmune disease that is the abnormal functioning of the immune system that causes your immune system to produce antibodies or T cells against cells and/or tissues in the blood.
Identifier: DOID:0060050
Parent terms: is a autoimmune disease
Child terms with annotated genes: granulomatosis with polyangiitis (10); autoimmune hemolytic anemia (2); primary thrombocytopenia (27)
